Organism: Mus musculus
Source: MSigDB 2026.2.Mm, GO biological process

Members (36):
- Syt3 (synaptotagmin III)
- Syt1 (synaptotagmin I)
- Spag9 (sperm associated antigen 9)
- Syt17 (synaptotagmin XVII)
- Ostn (osteocrin)
- Rims2 (regulating synaptic membrane exocytosis 2)
- Mul1 (mitochondrial ubiquitin ligase activator of NFKB 1)
- Rims1 (regulating synaptic membrane exocytosis 1)
- Cpne5 (copine V)
- Reg1 (regenerating islet-derived 1)
- Syt4 (synaptotagmin IV)
- Prkn (parkin RBR E3 ubiquitin protein ligase)
- Cpne9 (copine family member IX)
- Dock4 (dedicator of cytokinesis 4)
- Cpne6 (copine VI)
- Bcl11a (BCL11 transcription factor A)
- Wnt5a (WNT family member 5A)
- Cacng7 (calcium channel, voltage-dependent, gamma subunit 7)
- Unc13a (unc-13 homolog A)
- Atg7 (autophagy related 7)
- Cxcr4 (C-X-C motif chemokine receptor 4)
- Slc23a2 (solute carrier family 23 (nucleobase transporters), member 2)
- Sh3glb1 (SH3-domain GRB2-like B1 (endophilin))
- Rnf157 (ring finger protein 157)
- Rasal1 (RAS protein activator like 1 (GAP1 like))
- Rtn4 (reticulon 4)
- Syt2 (synaptotagmin II)
- Afdn (afadin, adherens junction formation factor)
- Itsn2 (intersectin 2)
- Atg16l1 (autophagy related 16 like 1)
- Nedd4l (neural precursor cell expressed, developmentally down-regulated gene 4-like)
- Pten (phosphatase and tensin homolog)
- Mecp2 (methyl CpG binding protein 2)
- Smurf1 (SMAD specific E3 ubiquitin protein ligase 1)
- Plaa (phospholipase A2, activating protein)
- Picalm (phosphatidylinositol binding clathrin assembly protein)

Gene set: GOBP_REGULATION_OF_DENDRITE_EXTENSION
regulation of dendrite extension
Exact source: GO:1903859
